Organism: Drosophila melanogaster
Source: Alliance of Genome Resources disease annotations
Evidence codes: IEA electronic annotation

Associated genes (1):
- dpp (decapentaplegic): implicated via orthology, IEA based on BMP4 (Hsa)

Disease: ossification of the posterior longitudinal ligament of spine
A connective tissue disease characterized by ectopic ossification of the posterior longitudinal spinal ligament resulting in spinal cord compression, myelopathy and hyperreflexia.
Identifier: DOID:0060887
Synonyms: OPLL
Parent terms: is a Ossification of Posterior Longitudinal Ligament
